Disease: neurodevelopmental disorder with dysmorphic facies and thin corpus callosum
Species: Danio rerio
Database: Alliance of Genome Resources disease annotations
Description: An autosomal dominant intellectual developmental disorder characterized by global developmental delay, impaired intellectual development with poor or absent speech and language, dysmorphic facial features, and corpus callosum abnormalities that has material basis in heterozygous mutation in the SUPT16H gene on chromosome 14q11.2.
Identifier: DOID:0070469
Synonyms: NEDDFAC; SUPT16H-RELATED CONDITION
Parent terms: is a autosomal dominant intellectual developmental disorder; is a Facies; is a Agenesis of Corpus Callosum
Evidence codes: IEA electronic annotation

Associated genes (1):
- supt16h (SPT16 homolog, facilitates chromatin remodeling subunit): implicated via orthology, IEA based on SUPT16H (Hsa), dre4 (Dme)
